Organism: Candida tropicalis MYA-3404
Source: Gene Ontology annotations
Aspect: biological process
Evidence codes: IEA electronic annotation

Genes annotated directly (1):
- CTRG_02434 (RSC chromatin remodeling complex ATPase subunit): acts upstream of or within, IEA

Further genes annotated to more specific terms (4):
- CTRG_02136 (uncharacterized protein)
- MCM2 (MCM DNA helicase complex subunit)
- ORC4 (origin recognition complex subunit 4)
- SGO1 (Sgo1p)

GO term: kinetochore assembly
The aggregation, arrangement and bonding together of a set of components to form the kinetochore, a multisubunit complex that is located at the centromeric region of DNA and provides an attachment point for the spindle microtubules.
Identifier: GO:0051382
Parent terms: is a kinetochore organization; is a protein-containing complex assembly; is a membraneless organelle assembly
Child terms with annotated genes: CENP-A containing chromatin assembly (4)
